hair cycle process
Homo sapiens, Gene Ontology annotations

A multicellular organismal process involved in the cyclical phases of growth (anagen), regression (catagen), quiescence (telogen), and shedding (exogen) in the life of a hair; one of the collection or mass of filaments growing from the skin of an animal, and forming a covering for a part of the head or for any part or the whole of the body.

Identifier: GO:0022405
Parent terms: is a molting cycle process; part of hair cycle
Child terms with annotated genes: hair follicle development (32); hair follicle morphogenesis (17); hair follicle maturation (2)
Aspect: biological process
Evidence codes: IMP mutant phenotype

Genes annotated directly (2):
- CDH3 (cadherin 3): involved in, IMP PMID:23143461
- SOX18 (SRY-box transcription factor 18): involved in, IMP PMID:12740761

Further genes annotated to more specific terms (31):
- FGFR2 (fibroblast growth factor receptor 2)
- DLX3 (distal-less homeobox 3)
- HDAC2 (histone deacetylase 2)
- FOXE1 (forkhead box E1)
- WNT10A (Wnt family member 10A)
- ATP7A (ATPase copper transporting alpha)
- NSUN2 (NOP2/Sun RNA methyltransferase 2)
- KRT27 (keratin 27)
- TGFB2 (transforming growth factor beta 2)
- GLI2 (GLI family zinc finger 2)
- KRT17 (keratin 17)
- KRT84 (keratin 84)
- FOXI3 (forkhead box I3)
- LOC112267897 (keratin-associated protein 21-1-like)
- PLA2G10 (phospholipase A2 group X)
- INHBA (inhibin subunit beta A)
- FUZ (fuzzy planar cell polarity protein)
- SOX9 (SRY-box transcription factor 9)
- RHBDF2 (rhomboid 5 homolog 2)
- ALX4 (ALX homeobox 4)
- KRT25 (keratin 25)
- FZD3 (frizzled class receptor 3)
- KRT28 (keratin 28)
- HDAC1 (histone deacetylase 1)
- PDGFA (platelet derived growth factor subunit A)
- KRT71 (keratin 71)
- APCDD1 (APC down-regulated 1)
- BCL2 (BCL2 apoptosis regulator)
- DSC1 (desmocollin 1)
- TGM3 (transglutaminase 3)
- GNAS (GNAS complex locus)
